Organism: Caenorhabditis elegans
Source: Alliance of Genome Resources curated wild-type expression

Genes expressed here (1):
- ptr-10 (SSD domain-containing protein): (Nematoda Life Stage, in situ reporter) PMID:18508862

Structure: ADEshR
Anterior deirid sheath
Identifier: WBbt:0004004
Parent terms: is a ADE sheath cell; part of anterior deirid sensillum
